lipoprotein lipase activity
Xenopus laevis, Gene Ontology annotations

Catalysis of the reaction: triacylglycerol + H2O = diacylglycerol + a carboxylate, where the triacylglycerol is part of a lipoprotein. May also hydrolyze diacylglycerol and phospholipids present in lipoproteins.

Identifier: GO:0004465
Parent terms: is a triacylglycerol lipase activity
Aspect: molecular function
Evidence codes: IEA electronic annotation

Genes annotated directly (3):
- lpl.S (lipoprotein lipase S homeolog): enables, IEA
- lpl.L (lipoprotein lipase L homeolog): enables, IEA
- lipg.S (lipase, endothelial S homeolog): enables, IEA
